CENPF
Homo sapiens, Harmonizome dataset Pathway Commons Protein-Protein Interactions

centromere protein F, 350/400kDa. This gene encodes a protein that associates with the centromere-kinetochore complex. The protein is a component of the nuclear matrix during the G2 phase of interphase. In late G2 the protein associates with the kinetochore and maintains this association through early anaphase. It localizes to the spindle midzone and the intracellular bridge in late anaphase and telophase, respectively, and is thought to be subsequently degraded. The localization of this protein suggests that it may play a role in chromosome segregation during mitotis. It is thought to form either a homodimer or heterodimer. Autoantibodies against this protein have been found in patients with cancer or graft versus host disease. [provided by RefSeq, Jul 2008] (NCBI Entrez Gene Database, 1063)

Link: http://www.ncbi.nlm.nih.gov/gene/1063
Set type: interacting protein
Association: protein-protein associations from low-throughput or high-throughput protein-protein interaction data
Measurement: association by data aggregation

Genes (308):
FLNA UBB DGKE HNRNPA1 NOP56 SF3B1 PHC2 PRP4K NOP10 SPAG5 XRCC6 SIRT7 BOLA2 RANBP1 HNRNPU YBX1 YWHAB S100A9 SUMO2 NUMA1 EEF1A2 MYOCD ALK ARRB2 YWHAE
PHC3 YWHAQ SF3B2 RPL21 NPM1 ERH HNRNPD DDX5 RPL7 MOV10 ACIN1 KNSTRN UBASH3A CLTA NDEL1 CFL1 NQO2 SERBP1 TUBA3C IGF2BP1 STAMBPL1 RAD17 CDK1 EPHA1 RPLP2
KRT74 SPTAN1 CCNB1 SFN NAP1L4 IRS4 ARHGAP21 DGKZ ACTC1 SPIN3 PHKA2 NUP98 VIM STAT3 YWHAZ SAFB2 STAG2 PCGF6 RING1 NOLC1 MAP3K14 NUP153 RPS19 RPL11 PPM1A
CDK2 PIK3R2 LRRK2 HNRNPK CTNNA1 PLCG1 TOP3B NSUN2 CEP63 AP3B2 SMC6 STAT1 UBC CDK4 SVIL SAXO6 TRIM28 NUCLEOLIN HDAC2 AFDN KHDRBS2 TSC22D1 NUP107 RPL26 ARRB1
DHX15 CDK3 MEP1B POLR1C MARK1 TMOD3 PRMT5 TP53BP1 MAP3K1 PDE4D BMI1 MAP3K5 NUP133 PPM1B TUBB2A ACTB PLCB2 PPP2R1A PPP1R12A RNF17 LEO1 SNRPD1 AP2A1 RPS4X TCOF1
DDX3X PDLIM5 RPL35A EIF2AK4 LMNB1 SLC25A5 INSL6 RPA1 SFPQ EIF4B PABPC1 RPS3 POLR2E BSN CSNK2A1 WEE1 GSN STK38 CHMP2B CASKIN1 NUP62 PKM RPL30 JAK2 SNAP25
PPP2R5E MKI67 PCGF2 PPIA KRT18 MAP3K7 SOCS1 RPS3A TAB1 HECW2 CUL5 ITK CAMK2D SRRM2 RPL36 CBX4 ZNF546 PML AP2A2 RANBP2 CBX3 RPL18 RPLP1 MYO1C FN3K
ARHGEF6 EPB41L3 IRF7 YWHAG CDC37 H2AX TUBB3 HSPA1L CEP152 WDR77 ZRANB2 FNTA RANGAP1 MAPK8IP3 AP2B1 PPID PAFAH1B1 SRPK2 BCLAF1 RPL12 CDK7 SNRPD2 MYH9 JAK3 MAPK1
NUP50 CSN2 RPS17 ALYREF POLR1A TUBB4B MAP2K7 HSPA6 CHUK CDC14B GRB7 DFFA NONO TUBA4A GAK CSNK2A2 H1-10 YWHAH TPR RPL4 HSPA1B PAK5 RBBP7 WDHD1 RNF2
FNTB SAFB KPNB1 HNRNPH1 H1-1 ERCC6 H2AC21 MOB1A RBBP6 ESPL1 BRAP CDK13 LMNA PIK3C2A HTATSF1 HSPA8 ARHGAP9 CCNB2 PTPRK SMC3 MYL6 CSNK1A1L NCAPG CLTB ARHGEF12
RBM10 RPL31 RBBP4 SH3GL3 CCDC158 HSP90AB1 RIF1 VCP H1-2 FER MYLK RPL7A CHD7 PHC1 SPIN1 SCYL2 RAB35 SAG TERF1 HSPA5 ARHGEF11 COPS6 SOCS5 RAB11FIP5 ITPR3
DYNLL2 MATR3 VPS35 ANXA2 ASAP1 MAP2K4 RUVBL2 MTIF2 RPL19 RPL35 LRP11 ARHGAP17 CPNE1 HNRNPM GAPDH CAPN1 CALM1 EPHB3 TMPO PDX1 CSNK2B HSP90AA1 RPLP0 SMARCA4 TERF2
TUBA1C NDE1 SMG1 CENPE EEF1A1 THRAP3 RPL22 DYNLL1
